microRNA set: PDE12
Species: Homo sapiens
Database: miEAA, miRTarBase mature

microRNAs (117):
hsa-let-7a-5p, hsa-let-7b-5p, hsa-let-7c-5p, hsa-let-7d-5p, hsa-let-7e-5p, hsa-let-7f-5p, hsa-let-7g-5p, hsa-let-7i-5p, hsa-miR-1-3p, hsa-miR-1247-3p, hsa-miR-1285-3p, hsa-miR-129-5p, hsa-miR-1297, hsa-miR-153-5p, hsa-miR-155-5p, hsa-miR-191-3p, hsa-miR-196b-5p, hsa-miR-1976, hsa-miR-202-3p, hsa-miR-214-5p, hsa-miR-24-3p, hsa-miR-26a-5p, hsa-miR-26b-5p, hsa-miR-3129-3p, hsa-miR-3152-5p,
hsa-miR-3163, hsa-miR-3187-5p, hsa-miR-3190-5p, hsa-miR-33a-3p, hsa-miR-3529-5p, hsa-miR-3667-3p, hsa-miR-369-3p, hsa-miR-374a-5p, hsa-miR-374b-5p, hsa-miR-379-5p, hsa-miR-383-3p, hsa-miR-3926, hsa-miR-3927-3p, hsa-miR-3929, hsa-miR-3942-3p, hsa-miR-409-3p, hsa-miR-4252, hsa-miR-4257, hsa-miR-4279, hsa-miR-4284, hsa-miR-4433a-3p, hsa-miR-4451, hsa-miR-4458, hsa-miR-4465, hsa-miR-4478,
hsa-miR-4500, hsa-miR-4704-5p, hsa-miR-4722-3p, hsa-miR-4774-3p, hsa-miR-483-3p, hsa-miR-484, hsa-miR-485-5p, hsa-miR-499a-3p, hsa-miR-499b-3p, hsa-miR-5189-5p, hsa-miR-548a-5p, hsa-miR-548ab, hsa-miR-548ad-5p, hsa-miR-548ae-5p, hsa-miR-548ak, hsa-miR-548am-5p, hsa-miR-548ap-5p, hsa-miR-548aq-5p, hsa-miR-548ar-5p, hsa-miR-548as-5p, hsa-miR-548au-5p, hsa-miR-548av-5p, hsa-miR-548ay-5p, hsa-miR-548b-5p, hsa-miR-548bb-5p,
hsa-miR-548c-5p, hsa-miR-548d-5p, hsa-miR-548h-5p, hsa-miR-548i, hsa-miR-548j-5p, hsa-miR-548k, hsa-miR-548l, hsa-miR-548n, hsa-miR-548o-5p, hsa-miR-548s, hsa-miR-548w, hsa-miR-548y, hsa-miR-5583-5p, hsa-miR-559, hsa-miR-5692b, hsa-miR-5692c, hsa-miR-612, hsa-miR-646, hsa-miR-6512-3p, hsa-miR-6513-3p, hsa-miR-6514-3p, hsa-miR-661, hsa-miR-6720-5p, hsa-miR-6727-3p, hsa-miR-6734-3p,
hsa-miR-6747-3p, hsa-miR-6778-3p, hsa-miR-6793-3p, hsa-miR-6811-3p, hsa-miR-6831-5p, hsa-miR-6847-3p, hsa-miR-6847-5p, hsa-miR-6849-3p, hsa-miR-6860, hsa-miR-6884-5p, hsa-miR-766-3p, hsa-miR-7977, hsa-miR-8054, hsa-miR-8062, hsa-miR-877-3p, hsa-miR-939-3p, hsa-miR-98-5p
